# triacylglycerol

Organism: Homo sapiens
Source: Harmonizome dataset GeneRIF Biological Term Annotations
Set type: biological term
Association: gene-biological term associations from literature-supported statements describing functions of genes
Measurement: association by literature curation

Genes (33):
ABCA1, ACACA, APOA5, APOB, APOC3, APOE, ARF4, ARF5, CASP2, CES1, CIDEC, CREB1, DGAT2, F7, FAF2, GCKR, GPD1, INS, LEPR, LIPC, LIPE, LIPF, LPL, LYPLAL1, PNLIP,
PNPLA2, PNPLA3, SERPINE1, SLC16A11, SREBF2, TCF7L2, VCAM1, VCP
